WASH6P (Homo sapiens): relations recorded in curated interaction databases

WASH6P interacts with ACTC1 (BioGRID) [PMID 30890647]; ANKRD27 (IntAct) [PMID 20923837]; CAPZA1 (BioGRID) [PMID 33961781]; CAPZA2 (IntAct/BioGRID) [PMID 26186194, 28514442, 33961781]; CAPZB (BioGRID) [PMID 33961781]; DDX39A (BioGRID) [PMID 32393512]; FXR1 (IntAct/BioGRID) [PMID 21653829]; HORMAD2 (BioGRID) [PMID 33961781]; IFITM1 (BioGRID) [PMID 34709727]; IFITM3 (BioGRID) [PMID 34709727]; INSYN1 (BioGRID) [PMID 33961781]; NTRK3 (IntAct/BioGRID) [PMID 35384245]; TGOLN2 (IntAct/BioGRID) [PMID 29568061]; TRIM67 (BioGRID) [PMID 36215168]; WASHC1 (BioGRID) [PMID 33961781]; WASHC2A (BioGRID) [PMID 33961781]; WASHC3 (IntAct/BioGRID) [PMID 28514442, 33961781].
WASH6P is in a complex with WASHC2A (IntAct) [PMID 14681455, 18159949, 23721880]; WASHC2C (IntAct) [PMID 14681455, 18159949, 23721880]; WASHC3 (IntAct) [PMID 14681455, 18159949, 23721880]; WASHC4 (IntAct) [PMID 14681455, 18159949, 23721880]; WASHC5 (IntAct) [PMID 14681455, 18159949, 23721880].